KLF13 (KLF transcription factor 13)
Homo sapiens, RegNetwork

Targets (6):
CCL5, CREBBP, KAT2B, LDLR, PRP4K, SERPINH1
